microRNA set: GO0051091 positive regulation of sequence specific dna binding transcription factor activity
Species: Homo sapiens
Database: miEAA, miRWalk GO mature

microRNAs (132):
hsa-let-7a-5p, hsa-let-7b-5p, hsa-let-7e, hsa-let-7e-5p, hsa-miR-1-3p, hsa-miR-101-3p, hsa-miR-103a-3p, hsa-mir-106a, hsa-miR-106a-5p, hsa-mir-106b, hsa-miR-106b-5p, hsa-miR-107, hsa-miR-122-5p, hsa-miR-124-3p, hsa-miR-125b-5p, hsa-miR-128-3p, hsa-miR-130a-3p, hsa-miR-130b-3p, hsa-miR-130b-5p, hsa-miR-132-3p, hsa-miR-135a-5p, hsa-miR-137-3p, hsa-miR-138-5p, hsa-miR-140-5p, hsa-miR-141-3p,
hsa-miR-143-3p, hsa-miR-144-3p, hsa-miR-146a-5p, hsa-miR-146b-5p, hsa-miR-148b-3p, hsa-miR-149-3p, hsa-miR-149-5p, hsa-miR-150-5p, hsa-miR-155-5p, hsa-miR-15a-5p, hsa-miR-15b-5p, hsa-miR-16-5p, hsa-miR-17-5p, hsa-miR-181a-5p, hsa-miR-181b-5p, hsa-miR-181c-5p, hsa-miR-181d-5p, hsa-miR-182-5p, hsa-miR-183-5p, hsa-miR-185-5p, hsa-miR-186-5p, hsa-miR-188-5p, hsa-miR-18a-3p, hsa-miR-18a-5p, hsa-miR-18b-5p,
hsa-miR-192-5p, hsa-miR-193b-3p, hsa-miR-194-5p, hsa-miR-195-5p, hsa-miR-196a-5p, hsa-miR-197-3p, hsa-miR-19a-3p, hsa-miR-19b-3p, hsa-miR-200b-3p, hsa-miR-200c-3p, hsa-miR-203a-3p, hsa-miR-204-5p, hsa-miR-206, hsa-miR-20a-5p, hsa-miR-20b-5p, hsa-miR-21-5p, hsa-miR-214-3p, hsa-miR-215-5p, hsa-miR-216a-5p, hsa-miR-217-5p, hsa-miR-22-3p, hsa-miR-221-3p, hsa-miR-222-3p, hsa-miR-23a-3p, hsa-miR-23b-3p,
hsa-miR-24-3p, hsa-miR-25-3p, hsa-miR-26a-5p, hsa-miR-26b-5p, hsa-miR-27a-3p, hsa-miR-27b-3p, hsa-miR-296-3p, hsa-miR-29a-3p, hsa-miR-29b-3p, hsa-miR-302a-3p, hsa-miR-302b-3p, hsa-miR-302c-3p, hsa-miR-302d-3p, hsa-miR-30a-3p, hsa-miR-30a-5p, hsa-miR-30c-5p, hsa-miR-30e-5p, hsa-miR-320a-3p, hsa-miR-324-3p, hsa-miR-324-5p, hsa-miR-331-3p, hsa-miR-335-5p, hsa-miR-33a-5p, hsa-miR-342-3p, hsa-miR-342-5p,
hsa-miR-34a-5p, hsa-miR-361-5p, hsa-miR-365a-3p, hsa-miR-374a-5p, hsa-miR-375-3p, hsa-miR-378a-5p, hsa-miR-421, hsa-miR-423-5p, hsa-miR-425-3p, hsa-miR-429, hsa-miR-451a, hsa-miR-454-5p, hsa-miR-484, hsa-miR-494-3p, hsa-miR-500a-5p, hsa-miR-505-3p, hsa-miR-519a-3p, hsa-miR-519c-3p, hsa-miR-519d-3p, hsa-miR-590-3p, hsa-miR-615-3p, hsa-miR-628-3p, hsa-miR-652-3p, hsa-miR-7-5p, hsa-miR-744-5p,
hsa-miR-760, hsa-miR-9-5p, hsa-miR-92a-3p, hsa-miR-92b-3p, hsa-miR-93-5p, hsa-miR-940, hsa-miR-98-5p
